Relations of Homo sapiens HNRNPR in curated interaction databases, through Pathway Commons

HNRNPR interacts with AATF (BioGRID) [PMID 31363146]; ABL1 (IntAct) [PMID 17474147]; ACTB (BioGRID) [PMID 35831314]; ACTN4 (BioGRID) [PMID 35831314]; ADAR (IntAct) [PMID 22810585]; ADARB1 (BioGRID) [PMID 32433965]; AGO2 (BioGRID) [PMID 35831314]; ALG13 (BioGRID) [PMID 29395067]; ANKRD28 (IntAct/BioGRID) [PMID 23414517]; ANLN (BioGRID) [PMID 31586073]; APEX1 (IntAct) [PMID 20808282]; APOBEC3D (IntAct/BioGRID) [PMID 28514442, 33961781]; AR (BioGRID) [PMID 35785414]; ARHGAP1 (BioGRID) [PMID 35831314]; ARHGAP24 (BioGRID) [PMID 36168627]; ARIH2 (BioGRID) [PMID 31253590]; ARMC5 (BioGRID) [PMID 35687106]; ARRB2 (IntAct/BioGRID) [PMID 17620599]; ATF1 (BioGRID) [PMID 29884807, 35271311, 35831314]; ATXN2 (BioGRID) [PMID 35831314]; AURKA (BioGRID) [PMID 32989298]; AURKAIP1 (IntAct/BioGRID) [PMID 28514442]; AURKB (BioGRID) [PMID 31586073]; BAP1 (BioGRID) [PMID 35446349]; BIRC3 (BioGRID) [PMID 30948266].
HNRNPR interacts with BMI1 (IntAct) [PMID 34316702]; BMPR2 (HPRD) [PMID 15188402]; BRCA1 (BioGRID) [PMID 26831064]; BRCC3 (BioGRID) [PMID 22863883]; BRD4 (BioGRID) [PMID 31239290]; BRD7 (BioGRID) [PMID 30940648]; BTF3 (BioGRID) [PMID 33644029]; BTRC (BioGRID) [PMID 36199071]; CALR (BioGRID) [PMID 35831314]; CAND1 (IntAct/BioGRID) [PMID 21145461]; CAPN1 (BioGRID) [PMID 26344197]; CAPRIN1 (BioGRID) [PMID 35271311]; CAPZB (BioGRID) [PMID 35271311]; CCDC6 (BioGRID) [PMID 22863883]; CCDC8 (BioGRID) [PMID 24711643]; CCNF (BioGRID) [PMID 33729478, 36114006]; CCNT1 (BioGRID) [PMID 27684187]; CD2AP (BioGRID) [PMID 22863883]; CDC5L (BioGRID) [PMID 22939629]; CDK9 (BioGRID) [PMID 17643375, 26209609]; CELF1 (BioGRID) [PMID 29395067]; CEP135 (IntAct) [PMID 35709258]; CEP250 (BioGRID) [PMID 23443559]; CEP63 (IntAct) [PMID 35709258]; CFTR (IntAct) [PMID 36012204].
HNRNPR interacts with CHD3 (BioGRID) [PMID 28977666]; CHD4 (BioGRID) [PMID 28977666]; CHMP4B (BioGRID) [PMID 31586073]; CHMP4C (BioGRID) [PMID 31586073]; CIT (BioGRID) [PMID 31586073]; CLK3 (BioGRID) [PMID 34133714]; CMTR1 (BioGRID) [PMID 30320910]; CNBP (IntAct/BioGRID) [PMID 17353931, 35831314]; COPS5 (IntAct/BioGRID) [PMID 21145461]; CPEB1 (IntAct/BioGRID) [PMID 35140242]; CPSF6 (BioGRID) [PMID 35271311]; CRK (IntAct) [PMID 17474147]; CTBP1 (IntAct) [PMID 31041561]; CTDSPL2 (BioGRID) [PMID 26674342]; CUL1 (IntAct/BioGRID) [PMID 21145461]; CUL2 (IntAct/BioGRID) [PMID 21145461]; CUL3 (IntAct/BioGRID) [PMID 21145461, 35563538]; CUL4B (IntAct/BioGRID) [PMID 21145461, 28225217]; CUL5 (IntAct/BioGRID) [PMID 21145461]; CUL7 (BioGRID) [PMID 24711643]; CYLD (BioGRID) [PMID 27591049]; DAZL (BioGRID) [PMID 29395067]; DDRGK1 (BioGRID) [PMID 32807901]; DDX17 (BioGRID/HPRD) [PMID 15848144, 35831314]; DDX18 (BioGRID) [PMID 26344197].
HNRNPR interacts with DDX21 (BioGRID) [PMID 22939629, 35271311]; DDX23 (BioGRID/HPRD) [PMID 15848144, 26344197]; DDX39B (BioGRID) [PMID 32989256]; DDX3X (BioGRID) [PMID 22939629, 26344197]; DDX41 (IntAct) [PMID 25920683]; DDX5 (BioGRID/HPRD) [PMID 15848144, 26344197, 35271311, 35831314]; DDX6 (BioGRID) [PMID 35271311]; DENND10P1 (BioGRID) [PMID 33961781]; DGCR8 (BioGRID) [PMID 17765891]; DHX15 (BioGRID) [PMID 26344197]; DHX9 (BioGRID/HPRD) [PMID 15848144, 26344197, 35271311, 35831314]; DICER1 (IntAct) [PMID 21858095]; DNAJC3 (BioGRID) [PMID 35831314]; DOT1L (BioGRID) [PMID 35850772]; DPF2 (BioGRID) [PMID 28533407]; ECT2 (BioGRID) [PMID 31586073]; EED (BioGRID) [PMID 24457600]; EEF1A1 (IntAct) [PMID 20808282]; EEF2 (IntAct) [PMID 20808282]; EFTUD2 (BioGRID/HPRD) [PMID 15848144, 22939629, 28515276]; EHBP1L1 (BioGRID) [PMID 22863883]; EIF2D (BioGRID) [PMID 26344197]; EIF3L (BioGRID) [PMID 35831314]; EIF4A3 (BioGRID) [PMID 22939629]; ELAVL1 (BioGRID/HPRD) [PMID 15848144, 29395067].
HNRNPR interacts with ELAVL2 (IntAct/BioGRID) [PMID 28514442]; EP300 (IntAct/BioGRID) [PMID 20808282, 33742100]; EPRS1 (BioGRID) [PMID 35831314]; ESR1 (IntAct/BioGRID) [PMID 21182205]; EWSR1 (BioGRID) [PMID 29884807]; EXOSC10 (BioGRID) [PMID 26344197]; EZH2 (BioGRID) [PMID 36517590]; FAM120A (BioGRID) [PMID 33961781]; FAM20C (BioGRID) [PMID 32149426]; FANCD2 (BioGRID) [PMID 31180492]; FARSA (IntAct/HPRD) [PMID 16169070]; FBL (BioGRID/HPRD) [PMID 15848144, 26344197, 34079125]; FBXO46 (BioGRID) [PMID 23658844]; FBXO6 (BioGRID) [PMID 22268729]; FBXW11 (BioGRID) [PMID 25900982]; FBXW4 (BioGRID) [PMID 23658844]; FGFBP1 (BioGRID) [PMID 33961781]; FN1 (BioGRID) [PMID 19738201]; FOXC1 (BioGRID) [PMID 34551306]; FUS (IntAct/BioGRID) [PMID 27460707, 29884807, 35271311, 35831314]; FXR2 (IntAct/BioGRID) [PMID 21653829]; FYN (IntAct) [PMID 17474147]; FZR1 (BioGRID) [PMID 33306668]; GABARAP (IntAct) [PMID 20562859]; GABARAPL1 (IntAct) [PMID 20562859].
HNRNPR interacts with GABARAPL2 (IntAct) [PMID 20562859]; GAPDH (BioGRID) [PMID 35831314]; GAPVD1 (BioGRID) [PMID 22863883]; GATA4 (BioGRID) [PMID 35182466]; GLDC (BioGRID) [PMID 34244482]; GORASP2 (BioGRID) [PMID 35831314]; GPC1 (BioGRID) [PMID 27576135]; GRB2 (IntAct) [PMID 17474147]; GRSF1 (BioGRID) [PMID 29395067, 32877691]; GSK3A (BioGRID) [PMID 27684187]; GSPT1 (BioGRID) [PMID 35271311]; GTF3C1 (BioGRID) [PMID 22939629]; H1-10 (HPRD) [PMID 15848144]; H1-2 (HPRD) [PMID 15848144]; H2AX (IntAct/BioGRID) [PMID 16522924, 20000738, 35831314]; H3-4 (BioGRID) [PMID 20850016]; H4C1 (BioGRID) [PMID 30804502, 35831314]; H4C11 (BioGRID) [PMID 30804502, 35831314]; H4C12 (BioGRID) [PMID 30804502, 35831314]; H4C13 (BioGRID) [PMID 30804502, 35831314]; H4C14 (BioGRID) [PMID 30804502, 35831314]; H4C15 (BioGRID) [PMID 30804502, 35831314]; H4C16 (BioGRID) [PMID 30804502, 35831314]; H4C2 (BioGRID) [PMID 30804502, 35831314]; H4C3 (BioGRID) [PMID 30804502, 35831314].
HNRNPR interacts with H4C4 (BioGRID) [PMID 30804502, 35831314]; H4C5 (BioGRID) [PMID 30804502, 35831314]; H4C6 (BioGRID) [PMID 30804502, 35831314]; H4C8 (BioGRID) [PMID 30804502, 35831314]; H4C9 (BioGRID) [PMID 30804502, 35831314]; HDAC1 (BioGRID) [PMID 22863883]; HDAC2 (BioGRID) [PMID 30737378]; HDAC5 (BioGRID) [PMID 21081666]; HDAC6 (BioGRID) [PMID 26643866]; HEXIM1 (BioGRID) [PMID 29845934]; HNF4A (BIND) [PMID 14988562]; HNRNPA0 (BioGRID) [PMID 22939629]; HNRNPA1 (IntAct/BioGRID/HPRD) [PMID 15848144, 17643375, 22446626, 22939629, 25324306, 26186194 and 4 more]; HNRNPA2B1 (BioGRID/HPRD) [PMID 15848144, 35271311, 35831314]; HNRNPA3 (HPRD) [PMID 15848144]; HNRNPAB (BioGRID) [PMID 35831314]; HNRNPC (BioGRID/HPRD) [PMID 15848144, 22939629, 33961781, 35271311]; HNRNPD (BioGRID) [PMID 22939629, 26318153, 35271311, 35831314]; HNRNPDL (BioGRID) [PMID 22939629]; HNRNPF (BioGRID) [PMID 22939629]; HNRNPH1 (BioGRID) [PMID 22939629, 35271311, 35831314]; HNRNPH3 (BioGRID) [PMID 22939629]; HNRNPK (BioGRID/HPRD) [PMID 15848144, 22939629, 34133714]; HNRNPL (BioGRID/HPRD) [PMID 15848144, 22939629, 35271311, 35831314]; HNRNPM (BioGRID) [PMID 22939629].
HNRNPR interacts with HNRNPU (IntAct/BioGRID/HPRD) [PMID 15848144, 26496610, 33961781, 35831314]; HNRNPUL2 (BioGRID) [PMID 33961781]; HSF1 (BioGRID) [PMID 35831314]; HSPA1A (IntAct/BioGRID) [PMID 20808282, 35831314]; HSPA1B (IntAct/BioGRID) [PMID 20808282, 35831314]; HSPA5 (BioGRID) [PMID 26344197, 35831314]; HSPA7 (BioGRID) [PMID 35831314]; HSPA8 (BioGRID) [PMID 35831314]; IFI44L (HPRD) [PMID 15848144]; IGF2BP1 (BioGRID) [PMID 35271311]; IL7R (BioGRID) [PMID 23151878]; ILF2 (IntAct/BioGRID) [PMID 20808282, 22939629, 26186194, 28514442, 33961781, 35831314]; ILF3 (IntAct/BioGRID) [PMID 20808282, 22939629, 29395067, 35271311, 35831314]; IMMT (BioGRID) [PMID 22939629]; INPP4B (BioGRID) [PMID 35831314]; ITFG1 (BioGRID) [PMID 25437307]; ITGA4 (BioGRID) [PMID 22623428]; IVNS1ABP (BioGRID) [PMID 23825951]; JUN (IntAct) [PMID 25609649]; KCTD10 (BioGRID) [PMID 31280863]; KHDRBS1 (IntAct/BioGRID) [PMID 22939629, 26344197, 31413325]; KHDRBS2 (IntAct/BioGRID) [PMID 17643375, 25416956, 26344197, 34133714]; KHDRBS3 (BioGRID) [PMID 26344197, 34133714]; KIAA2013 (BioGRID) [PMID 22939629]; KIF14 (BioGRID) [PMID 31586073].
HNRNPR interacts with KIF20A (BioGRID) [PMID 31586073]; KIF23 (BioGRID) [PMID 31586073]; KRAS (BioGRID) [PMID 27684187]; KRT18 (BioGRID) [PMID 22939629]; LARP7 (IntAct/BioGRID) [PMID 18281698, 22863883, 26725010, 29845934]; LBR (BioGRID) [PMID 22939629]; LGMN (BioGRID) [PMID 22939629]; LIN28A (IntAct) [PMID 34816099]; LMNA (BioGRID) [PMID 22412018, 25948554]; LMO7 (BioGRID) [PMID 22939629]; LOXL2 (BioGRID) [PMID 31409639]; LRPPRC (BioGRID) [PMID 32877691]; LRRK2 (IntAct) [PMID 24725412]; LSM14A (BioGRID) [PMID 35271311]; LSM4 (BioGRID) [PMID 26344197]; LSM8 (BioGRID) [PMID 22863883]; LUC7L (BioGRID) [PMID 26344197]; LUC7L2 (BioGRID) [PMID 26344197]; MALAT1 (BioGRID) [PMID 28973437]; MAP1LC3A (IntAct) [PMID 20562859]; MAP1LC3B (IntAct/BioGRID) [PMID 20562859, 31006538]; MAP4 (BioGRID) [PMID 22863883]; MAPK1 (BioGRID) [PMID 26344197]; MAPT (IntAct/BioGRID) [PMID 26269332, 30021884, 35063084]; MATR3 (IntAct/BioGRID) [PMID 26496610, 29511296, 29884807].
HNRNPR interacts with MBD6 (BioGRID) [PMID 36180891]; MCM2 (IntAct/BioGRID) [PMID 20808282, 25963833]; MCM3 (IntAct) [PMID 20808282]; MCM4 (IntAct) [PMID 20808282]; MCM5 (IntAct/BioGRID) [PMID 20808282, 25963833]; MCM6 (IntAct) [PMID 20808282]; MCM7 (IntAct) [PMID 20808282]; MDH2 (BioGRID) [PMID 32877691]; MEN1 (BioGRID) [PMID 35850772]; MEPCE (BioGRID) [PMID 17643375, 29845934]; METTL14 (IntAct/BioGRID) [PMID 29507755, 36597993]; METTL15 (BioGRID) [PMID 32877691]; METTL17 (BioGRID) [PMID 32877691]; METTL3 (IntAct/BioGRID) [PMID 29507755]; MEX3C (IntAct) [PMID 22863774]; MIR1-1 (BioGRID) [PMID 28431233]; MIR1-2 (BioGRID) [PMID 28431233]; MIR106A (BioGRID) [PMID 28431233]; MIR106B (BioGRID) [PMID 28431233]; MIR107 (BioGRID) [PMID 28431233]; MIR10B (BioGRID) [PMID 28431233]; MIR122 (BioGRID) [PMID 28431233]; MIR128-1 (BioGRID) [PMID 28431233]; MIR128-2 (BioGRID) [PMID 28431233]; MIR138-1 (BioGRID) [PMID 28431233].
HNRNPR interacts with MIR138-2 (BioGRID) [PMID 28431233]; MIR140 (BioGRID) [PMID 28431233]; MIR141 (BioGRID) [PMID 28431233]; MIR143 (BioGRID) [PMID 28431233]; MIR145 (BioGRID) [PMID 28431233]; MIR155 (BioGRID) [PMID 28431233]; MIR15A (BioGRID) [PMID 28431233]; MIR15B (BioGRID) [PMID 28431233]; MIR16-1 (BioGRID) [PMID 28431233]; MIR16-2 (BioGRID) [PMID 28431233]; MIR17 (BioGRID) [PMID 28431233]; MIR18A (BioGRID) [PMID 28431233]; MIR18B (BioGRID) [PMID 28431233]; MIR199A1 (BioGRID) [PMID 28431233]; MIR199A2 (BioGRID) [PMID 28431233]; MIR19A (BioGRID) [PMID 28431233]; MIR19B1 (BioGRID) [PMID 28431233]; MIR19B2 (BioGRID) [PMID 28431233]; MIR200A (BioGRID) [PMID 28431233]; MIR200B (BioGRID) [PMID 28431233]; MIR200C (BioGRID) [PMID 28431233]; MIR205 (BioGRID) [PMID 28431233]; MIR206 (BioGRID) [PMID 28431233]; MIR20A (BioGRID) [PMID 28431233]; MIR20B (BioGRID) [PMID 28431233].
HNRNPR interacts with MIR21 (BioGRID) [PMID 28431233]; MIR214 (BioGRID) [PMID 28431233]; MIR221 (BioGRID) [PMID 28431233]; MIR222 (BioGRID) [PMID 28431233]; MIR25 (BioGRID) [PMID 28431233]; MIR29A (BioGRID) [PMID 28431233]; MIR29B1 (BioGRID) [PMID 28431233]; MIR29B2 (BioGRID) [PMID 28431233]; MIR29C (BioGRID) [PMID 28431233]; MIR31 (BioGRID) [PMID 28431233]; MIR34A (BioGRID) [PMID 28431233]; MIR34B (BioGRID) [PMID 28431233]; MIR34C (BioGRID) [PMID 28431233]; MIR363 (BioGRID) [PMID 28431233]; MIR429 (BioGRID) [PMID 28431233]; MIR451A (BioGRID) [PMID 28431233]; MIR7-2 (BioGRID) [PMID 28431233]; MIR7-3 (BioGRID) [PMID 28431233]; MIR9-1 (BioGRID) [PMID 28431233]; MIR9-2 (BioGRID) [PMID 28431233]; MIR9-3 (BioGRID) [PMID 28431233]; MIR92A1 (BioGRID) [PMID 28431233]; MIR92A2 (BioGRID) [PMID 28431233]; MIR93 (BioGRID) [PMID 28431233]; MIR98 (BioGRID) [PMID 28431233].
HNRNPR interacts with MIRLET7A1 (BioGRID) [PMID 28431233]; MIRLET7A2 (BioGRID) [PMID 28431233]; MIRLET7A3 (BioGRID) [PMID 28431233]; MIRLET7B (BioGRID) [PMID 28431233]; MIRLET7C (BioGRID) [PMID 28431233]; MIRLET7D (BioGRID) [PMID 28431233]; MIRLET7E (BioGRID) [PMID 28431233]; MIRLET7F1 (BioGRID) [PMID 28431233]; MIRLET7F2 (BioGRID) [PMID 28431233]; MIRLET7G (BioGRID) [PMID 28431233]; MIRLET7I (BioGRID) [PMID 28431233]; MKI67 (HPRD) [PMID 15848144]; MKRN2 (BioGRID) [PMID 29395067]; MOGS (BioGRID) [PMID 22939629]; MORF4L1 (IntAct/BioGRID) [PMID 20808282, 26344197]; MORF4L2 (IntAct/BioGRID) [PMID 20808282, 26344197]; MPV17 (BioGRID) [PMID 22939629]; MRE11 (IntAct) [PMID 20808282]; MRPL14 (BioGRID) [PMID 22939629]; MRPL23 (BioGRID) [PMID 22939629]; MRPL4 (BioGRID) [PMID 22939629]; MRPL40 (BioGRID) [PMID 22939629]; MRPL42 (BioGRID) [PMID 22939629]; MRPL45 (BioGRID) [PMID 22939629]; MRPL58 (BioGRID) [PMID 32877691].
HNRNPR interacts with MRPS11 (IntAct/BioGRID) [PMID 28514442]; MRPS16 (BioGRID) [PMID 22939629]; MRPS21 (BioGRID) [PMID 22939629]; MRPS26 (BioGRID) [PMID 22939629, 32877691]; MRPS28 (BioGRID) [PMID 22939629]; MRPS31 (IntAct/BioGRID) [PMID 28514442]; MRPS33 (BioGRID) [PMID 33961781]; MRPS5 (IntAct/BioGRID) [PMID 28514442, 33961781]; MRPS9 (BioGRID) [PMID 22939629]; MRRF (BioGRID) [PMID 32877691]; MTA2 (BioGRID) [PMID 22863883]; MTERF3 (BioGRID) [PMID 32877691]; MTIF3 (BioGRID) [PMID 32877691]; MTRES1 (BioGRID) [PMID 32877691]; MTRFR (BioGRID) [PMID 32877691]; MTX2 (BioGRID) [PMID 22939629]; MYBBP1A (BioGRID) [PMID 22939629]; MYC (BioGRID) [PMID 29467282, 35013218, 36424410]; MYCN (BioGRID) [PMID 35013218]; MYO1C (BioGRID) [PMID 22939629]; NAA15 (BioGRID) [PMID 26344197]; NBEAL2 (IntAct) [PMID 29187380]; NCBP1 (IntAct/BioGRID) [PMID 32960270, 35831314]; NCBP2 (IntAct) [PMID 32960270]; NCBP3 (IntAct) [PMID 32960270].
HNRNPR interacts with NCK1 (IntAct) [PMID 17474147]; NCL (BioGRID/HPRD) [PMID 15848144, 27049334, 35831314]; NCSTN (BioGRID) [PMID 22939629]; NDUFV1 (BioGRID) [PMID 22939629]; NEDD8 (IntAct/BioGRID) [PMID 21145461]; NEIL3 (BioGRID) [PMID 35031058]; NEK4 (IntAct/BioGRID) [PMID 25798074]; NFE2L2 (IntAct/BioGRID) [PMID 32911434]; NGRN (BioGRID) [PMID 32877691]; NLRP7 (BioGRID) [PMID 33838681]; NOLC1 (HPRD) [PMID 15848144]; NONO (HPRD) [PMID 15848144]; NOP2 (HPRD) [PMID 15848144]; NPLOC4 (BioGRID) [PMID 22939629]; NPM1 (BioGRID/HPRD) [PMID 15848144, 22939629, 35831314]; NR2C2 (BioGRID) [PMID 30463901]; NR3C1 (BioGRID) [PMID 22863883]; NR4A1 (BioGRID) [PMID 33087562]; NSRP1 (BioGRID) [PMID 35831314]; NTRK1 (BioGRID) [PMID 25921289]; NUDCD2 (BioGRID) [PMID 32665550]; NUPR1 (BioGRID) [PMID 32780723]; OASL (IntAct/BioGRID) [PMID 30833792]; OBSL1 (BioGRID) [PMID 24711643]; ODF2 (IntAct) [PMID 35709258].
HNRNPR interacts with OGT (BioGRID) [PMID 32994395]; ONECUT1 (BIND) [PMID 14988562]; ORC2 (IntAct) [PMID 20808282]; PABPC1 (BioGRID) [PMID 22939629, 26344197, 35831314]; PABPC4 (BioGRID) [PMID 35271311, 35831314]; PABPC5 (BioGRID) [PMID 33961781]; PABPN1 (BioGRID) [PMID 35831314]; PAIP2 (BioGRID) [PMID 29395067]; PAK4 (IntAct) [PMID 29100370]; PAPOLG (BioGRID) [PMID 26344197]; PARP1 (BioGRID/HPRD) [PMID 15848144, 35013556]; PCBP1 (BioGRID) [PMID 27684187]; PCBP2 (BioGRID) [PMID 34133714]; PCDHB14 (IntAct/BioGRID) [PMID 32296183]; PEX3 (BioGRID) [PMID 22939629]; PHB1 (BioGRID) [PMID 27025967]; PIAS1 (BioGRID/HPRD) [PMID 15848144, 34537242]; PINK1 (BioGRID) [PMID 31300519]; PLEKHA4 (BioGRID) [PMID 31091453]; PML (BioGRID) [PMID 34795231]; PMPCA (BioGRID) [PMID 32877691]; POC5 (IntAct) [PMID 35709258]; POLR2A (BioGRID) [PMID 22863883]; POLR2C (BioGRID) [PMID 22863883]; PPIE (BioGRID) [PMID 27684187].
HNRNPR interacts with PPP1R9B (BioGRID) [PMID 34591612]; PPP4R1 (BioGRID) [PMID 22863883]; PPP4R3A (BioGRID) [PMID 22863883]; PRC1 (BioGRID) [PMID 31586073]; PRKDC (IntAct/HPRD) [PMID 15848144, 20808282]; PRKN (BioGRID) [PMID 24244333, 35256949, 35509820]; PRMT1 (IntAct/BioGRID/HPRD) [PMID 12183049, 16169070, 25416956, 31515488, 34728620]; PRMT8 (IntAct/BioGRID) [PMID 26186194, 28514442, 33961781]; PRPF40A (BioGRID) [PMID 22939629]; PRPF8 (BioGRID/HPRD) [PMID 15848144, 26344197]; PRR3 (BioGRID) [PMID 22939629, 33961781]; PSPC1 (BioGRID) [PMID 35271311]; PSTPIP1 (IntAct/BioGRID) [PMID 30021884]; PTDSS2 (BioGRID) [PMID 22939629]; PTK6 (IntAct/BioGRID) [PMID 31980649]; PYHIN1 (BioGRID) [PMID 28077445]; RAB5A (IntAct/BioGRID) [PMID 31980649]; RABEP2 (BioGRID) [PMID 22863883]; RAD50 (IntAct/BioGRID) [PMID 20808282, 22939629]; RALY (BioGRID) [PMID 22939629]; RARA (BioGRID) [PMID 22939629, 35831314]; RASD1 (IntAct/BioGRID) [PMID 32296183]; RBM14 (BioGRID) [PMID 22939629, 35271311]; RBM3 (BioGRID) [PMID 34133714]; RBM39 (BioGRID) [PMID 28302793, 35271311].
HNRNPR interacts with RBM42 (BioGRID) [PMID 35271311]; RBM45 (IntAct/BioGRID) [PMID 26979993]; RBMS1 (BioGRID) [PMID 29395067]; RBMS2 (BioGRID) [PMID 33961781]; RBMX (BioGRID) [PMID 22939629, 34133714, 35271311]; RBX1 (BioGRID) [PMID 30349055]; RC3H1 (BioGRID) [PMID 26170170, 30209976]; RC3H2 (BioGRID) [PMID 30209976]; RCHY1 (BioGRID) [PMID 34091597]; RECQL4 (BioGRID) [PMID 29229926]; REST (BioGRID) [PMID 27976729]; RHOT2 (BioGRID) [PMID 22939629]; RIOK1 (BioGRID) [PMID 21081503]; RIPK1 (IntAct/BioGRID) [PMID 31980649]; RN7SK (BioGRID) [PMID 17611602]; RNF113A (BioGRID) [PMID 35819319]; RNF123 (BioGRID) [PMID 29676528]; RNF2 (BioGRID) [PMID 24457600]; RNF4 (BioGRID) [PMID 29180619, 32521226]; RNF40 (BioGRID) [PMID 35271311]; RO60 (BioGRID) [PMID 35831314]; RPA1 (BioGRID) [PMID 24332808]; RPA2 (BioGRID) [PMID 24332808]; RPA3 (BioGRID) [PMID 24332808]; RPL26 (IntAct/BioGRID/HPRD) [PMID 16169070].
HNRNPR interacts with RPL31 (BioGRID) [PMID 22939629]; RPL7 (BioGRID) [PMID 26344197]; RPLP0 (BioGRID) [PMID 35831314]; RPS16 (BioGRID) [PMID 35271311]; RPS19 (BioGRID) [PMID 33961781]; RPS2 (BioGRID) [PMID 26186194]; RPS23 (BioGRID) [PMID 22939629]; RPS3 (BioGRID) [PMID 33961781, 35831314]; RPS3A (BioGRID) [PMID 35831314]; RPS9 (BioGRID) [PMID 35831314]; RTCB (BioGRID) [PMID 35271311]; RUNX1 (BioGRID) [PMID 28533407]; RUVBL1 (IntAct) [PMID 20808282]; RUVBL2 (IntAct) [PMID 20808282]; SART1 (BioGRID) [PMID 22939629]; SCARNA22 (BioGRID) [PMID 22751105]; SEPTIN11 (BioGRID) [PMID 35831314]; SEPTIN2 (BioGRID) [PMID 35831314]; SEPTIN7 (BioGRID) [PMID 35831314]; SEPTIN9 (BioGRID) [PMID 35831314]; SERBP1 (BioGRID) [PMID 26344197]; SF3A1 (BioGRID) [PMID 22863883, 22939629]; SF3A2 (IntAct/BioGRID) [PMID 17332742]; SF3A3 (BioGRID) [PMID 22939629]; SF3B1 (BioGRID/HPRD) [PMID 15848144, 22939629].
HNRNPR interacts with SF3B3 (BioGRID/HPRD) [PMID 15848144, 22939629, 26344197]; SFPQ (BioGRID/HPRD) [PMID 15848144, 22939629]; SLFN11 (BioGRID) [PMID 33536335]; SLIRP (BioGRID) [PMID 22939629, 32877691]; SMARCA5 (BioGRID) [PMID 22939629]; SMARCAD1 (BioGRID) [PMID 21549307]; SMN1 (IntAct/BioGRID/HPRD) [PMID 11574476, 11773003, 19928837]; SMN2 (IntAct/BioGRID/HPRD) [PMID 11574476, 11773003, 19928837]; SNAI1 (BioGRID) [PMID 29331416]; SNCA (BioGRID) [PMID 36634849]; SND1 (BioGRID) [PMID 22939629]; SNRNP200 (BioGRID/HPRD) [PMID 15848144, 22939629]; SNRNP70 (IntAct/BioGRID) [PMID 22939629, 28514442, 29802200]; SNRPA (BioGRID) [PMID 34133714, 35271311]; SNRPA1 (HPRD) [PMID 15848144]; SNRPB (BioGRID) [PMID 35271311]; SNRPC (BioGRID) [PMID 35271311]; SNRPD3 (BioGRID) [PMID 26344197]; SNRPF (BioGRID) [PMID 35271311]; SNU13 (BioGRID) [PMID 26344197]; SNW1 (IntAct/BioGRID) [PMID 20467437, 26344197]; SOX2 (BioGRID) [PMID 21280222]; SPG7 (BioGRID) [PMID 22939629]; SPOP (BioGRID) [PMID 32905556]; SPTAN1 (BioGRID) [PMID 22939629].
HNRNPR interacts with SRP9 (BioGRID) [PMID 35271311]; SRPK3 (IntAct/BioGRID) [PMID 23602568]; SRSF1 (BioGRID/HPRD) [PMID 15848144, 22939629]; SRSF3 (BioGRID) [PMID 33961781]; SRSF5 (BioGRID) [PMID 22939629]; SRSF9 (BioGRID) [PMID 17643375]; SSB (BioGRID) [PMID 35831314]; SSRP1 (BioGRID) [PMID 35271311, 35831314]; STAU1 (BioGRID) [PMID 23125841, 36232890]; STIP1 (BioGRID) [PMID 33239621]; STRBP (IntAct/BioGRID) [PMID 28514442, 33961781]; SUMO2 (BioGRID) [PMID 32786267]; SUPT16H (BioGRID) [PMID 35831314]; SYNCRIP (IntAct/BioGRID) [PMID 20808282, 22939629, 28514442, 29395067, 35831314]; TAB1 (IntAct/BioGRID) [PMID 21900206]; TAF15 (BioGRID) [PMID 29884807]; TARDBP (IntAct/BioGRID) [PMID 20020773, 22939629, 32814053]; TBRG4 (BioGRID) [PMID 32877691]; TCF3 (BioGRID) [PMID 22354994]; TCOF1 (HPRD) [PMID 15848144]; TEX101 (IntAct) [PMID 30097533]; TFCP2 (BioGRID) [PMID 31501420]; TIMM10 (BioGRID) [PMID 22939629]; TIPARP (BioGRID) [PMID 35439318]; TMEM179B (BioGRID) [PMID 22939629].
HNRNPR interacts with TNIP2 (BioGRID) [PMID 27609421]; TOMM22 (BioGRID) [PMID 22939629]; TOP1 (IntAct/BioGRID/HPRD) [PMID 15848144, 35271311]; TOP2A (HPRD) [PMID 15848144]; TOP2B (BioGRID) [PMID 22939629]; TP53 (BioGRID) [PMID 32807901]; TP63 (IntAct/BioGRID) [PMID 20085233]; TPI1 (BioGRID) [PMID 26344197]; TPX2 (BioGRID) [PMID 33961781]; TRIM14 (BioGRID) [PMID 29053956]; TRIM24 (BioGRID) [PMID 35803934]; TRIM25 (IntAct/BioGRID) [PMID 22810585, 29117863]; TRIM28 (BioGRID) [PMID 22863883]; TRIM31 (BioGRID) [PMID 34650049]; TRIM33 (BioGRID) [PMID 36261009]; TRIM50 (BioGRID) [PMID 28431233]; TRIM67 (BioGRID) [PMID 36215168]; TRMT6 (BioGRID) [PMID 26344197, 35831314]; TRUB2 (BioGRID) [PMID 32877691]; TUFM (BioGRID) [PMID 32877691]; U2AF2 (BioGRID) [PMID 22939629, 26641092]; UBC (BioGRID) [PMID 16196087]; UBE2A (BioGRID) [PMID 28031328]; UBE2S (BioGRID) [PMID 27593939]; UBL4A (BioGRID) [PMID 23246001].
HNRNPR interacts with UBQLN2 (BioGRID) [PMID 30442662]; UFL1 (BioGRID) [PMID 32807901]; UPF1 (BioGRID) [PMID 26344197, 35271311]; USE1 (IntAct) [PMID 19369418]; USP11 (BioGRID) [PMID 33567341, 36490346]; USP14 (BioGRID) [PMID 30425250]; USP7 (BioGRID) [PMID 36243803]; VCAM1 (IntAct/BioGRID) [PMID 19738201, 22623428]; VHL (BioGRID) [PMID 21942715]; VRK3 (BioGRID) [PMID 28927264]; VTN (BioGRID) [PMID 22939629]; WDHD1 (BioGRID) [PMID 22863883]; WDR5 (BioGRID) [PMID 33022573]; WDR77 (BioGRID) [PMID 28977470]; WWOX (BioGRID) [PMID 24550385]; WWP1 (BioGRID) [PMID 29635000]; WWP2 (BioGRID) [PMID 31048545]; XRN2 (BioGRID) [PMID 29395067]; YAP1 (BioGRID) [PMID 25796446, 31501420]; YBX1 (IntAct/BioGRID) [PMID 22118625, 23986595, 25497084, 35271311, 35831314]; ZBTB1 (BioGRID) [PMID 24657165]; ZBTB18 (IntAct) [PMID 35800763]; ZBTB2 (BioGRID) [PMID 33301849]; ZC3H18 (BioGRID) [PMID 29298432]; ZEB1 (BioGRID) [PMID 34462429].
HNRNPR interacts with ZFR (IntAct/BioGRID) [PMID 28514442, 33961781]; ZMYND8 (BioGRID) [PMID 25593309]; ZNF169 (IntAct/BioGRID) [PMID 28514442]; ZNF346 (BioGRID) [PMID 33961781]; ZNF644 (IntAct/BioGRID) [PMID 30021884]; ZNF746 (BioGRID) [PMID 25315684]; ZRANB1 (BioGRID) [PMID 35944360].
HNRNPR is in a complex with ALYREF (CORUM) [PMID 11991638]; AQR (CORUM) [PMID 11991638]; CACTIN (CORUM) [PMID 11991638]; CALM1 (CORUM) [PMID 16522924]; CALM2 (CORUM) [PMID 16522924]; CALM3 (CORUM) [PMID 16522924]; CALR (CORUM) [PMID 16522924]; CDC40 (CORUM) [PMID 11991638]; CDC5L (CORUM) [PMID 11991638]; CRNKL1 (CORUM) [PMID 11991638]; CWC15 (CORUM) [PMID 11991638]; CWC22 (CORUM) [PMID 11991638]; CWC27 (CORUM) [PMID 11991638]; DDX17 (CORUM) [PMID 17765891]; DDX23 (CORUM) [PMID 11991638]; DDX41 (CORUM) [PMID 11991638]; DDX5 (CORUM) [PMID 11991638, 17765891]; DGCR8 (CORUM) [PMID 17765891]; DHX35 (CORUM) [PMID 11991638]; DHX38 (CORUM) [PMID 11991638]; DHX8 (CORUM) [PMID 11991638]; DHX9 (CORUM) [PMID 17765891]; EFTUD2 (CORUM) [PMID 11991638]; EIF3L (CORUM) [PMID 16522924]; EIF4A3 (CORUM) [PMID 11991638].
HNRNPR is in a complex with ESS2 (CORUM) [PMID 11991638]; FRG1 (CORUM) [PMID 11991638]; FUS (CORUM) [PMID 17765891]; GPATCH1 (CORUM) [PMID 11991638]; H2AX (CORUM) [PMID 16522924]; H2BC26 (CORUM) [PMID 16522924]; H4C1 (CORUM) [PMID 16522924]; H4C11 (CORUM) [PMID 16522924]; H4C12 (CORUM) [PMID 16522924]; H4C13 (CORUM) [PMID 16522924]; H4C14 (CORUM) [PMID 16522924]; H4C15 (CORUM) [PMID 16522924]; H4C16 (CORUM) [PMID 16522924]; H4C2 (CORUM) [PMID 16522924]; H4C3 (CORUM) [PMID 16522924]; H4C4 (CORUM) [PMID 16522924]; H4C5 (CORUM) [PMID 16522924]; H4C6 (CORUM) [PMID 16522924]; H4C8 (CORUM) [PMID 16522924]; H4C9 (CORUM) [PMID 16522924]; HNRNPA1 (CORUM) [PMID 11991638]; HNRNPA2B1 (CORUM) [PMID 11991638]; HNRNPA3 (CORUM) [PMID 11991638]; HNRNPC (CORUM) [PMID 11991638]; HNRNPF (CORUM) [PMID 11991638].
HNRNPR is in a complex with HNRNPH1 (CORUM) [PMID 11991638, 17765891]; HNRNPK (CORUM) [PMID 11991638]; HNRNPM (CORUM) [PMID 11991638]; HNRNPU (CORUM) [PMID 11991638, 17765891]; HSPA5 (CORUM) [PMID 16522924, 17765891]; ILF3 (CORUM) [PMID 17765891]; ISY1 (CORUM) [PMID 11991638]; LSM2 (CORUM) [PMID 11991638]; LSM3 (CORUM) [PMID 11991638]; MAGOH (CORUM) [PMID 11991638]; MTREX (CORUM) [PMID 11991638]; NCL (CORUM) [PMID 17765891]; NPM1 (CORUM) [PMID 16522924]; PABPC1 (CORUM) [PMID 11991638, 16522924]; PLRG1 (CORUM) [PMID 11991638]; PNN (CORUM) [PMID 11991638]; PPIE (CORUM) [PMID 11991638]; PPIL1 (CORUM) [PMID 11991638]; PPIL3 (CORUM) [PMID 11991638]; PPWD1 (CORUM) [PMID 11991638]; PRP4K (CORUM) [PMID 11991638]; PRPF19 (CORUM) [PMID 11991638]; PRPF6 (CORUM) [PMID 11991638]; PRPF8 (CORUM) [PMID 11991638]; RALY (CORUM) [PMID 11991638].
HNRNPR is in a complex with RBM22 (CORUM) [PMID 11991638]; RBM8A (CORUM) [PMID 11991638]; RBMX (CORUM) [PMID 11991638]; SART1 (CORUM) [PMID 11991638]; SF3A1 (CORUM) [PMID 11991638]; SF3A2 (CORUM) [PMID 11991638]; SF3A3 (CORUM) [PMID 11991638]; SF3B1 (CORUM) [PMID 11991638]; SF3B2 (CORUM) [PMID 11991638]; SF3B3 (CORUM) [PMID 11991638]; SLU7 (CORUM) [PMID 11991638]; SNRNP200 (CORUM) [PMID 11991638]; SNRNP40 (CORUM) [PMID 11991638]; SNRPA1 (CORUM) [PMID 11991638]; SNRPB (CORUM) [PMID 11991638]; SNRPB2 (CORUM) [PMID 11991638]; SNRPD1 (CORUM) [PMID 11991638]; SNRPD2 (CORUM) [PMID 11991638]; SNRPD3 (CORUM) [PMID 11991638]; SNRPE (CORUM) [PMID 11991638]; SNRPF (CORUM) [PMID 11991638]; SNRPG (CORUM) [PMID 11991638]; SNW1 (CORUM) [PMID 11991638]; SRRM1 (CORUM) [PMID 11991638]; SRRM2 (CORUM) [PMID 11991638].
HNRNPR is in a complex with SRSF1 (CORUM) [PMID 11991638]; SSB (CORUM) [PMID 16522924]; SSRP1 (CORUM) [PMID 16522924]; SUPT16H (CORUM) [PMID 16522924]; SYF2 (CORUM) [PMID 11991638]; SYNCRIP (CORUM) [PMID 11991638]; TFIP11 (CORUM) [PMID 11991638]; U2AF1 (CORUM) [PMID 11991638]; WDR83 (CORUM) [PMID 11991638]; XAB2 (CORUM) [PMID 11991638]; ZCCHC8 (CORUM) [PMID 11991638].